melatonin binding
Canis lupus familiaris, Gene Ontology annotations

Binding to melatonin.

Identifier: GO:1904408
Parent terms: is a binding
Aspect: molecular function
Evidence codes: IEA electronic annotation

Genes annotated directly (1):
- NQO2 (N-ribosyldihydronicotinamide:quinone dehydrogenase 2): enables, IEA
